Organism: Homo sapiens
Source: Alliance of Genome Resources disease annotations
Evidence codes: IAGP association of genotype and phenotype

Associated genes (1):
- LCK (LCK proto-oncogene, Src family tyrosine kinase): implicated, IAGP

Disease: immunodeficiency 22
A severe combined immunodeficiency characterized by severe combined immunodeficiency, selective CD4 lymphopenia, and lack of CD28 expression on CD8+ T cells that has material basis in homozygous or compound heterozygous mutation in the LCK gene on chromosome 1p35.2.
Identifier: DOID:0111937
Synonyms: IMD22; SCID due to LCK deficiency; SCID due to lymphocyte-specific protein tyrosine kinase deficiency; severe combined immunodeficiency due to LCK deficiency; severe combined immunodeficiency due to lymphocyte-specific protein tyrosine kinase deficiency
Parent terms: is a autosomal recessive disease; is a severe combined immunodeficiency
